prolidase deficiency
Homo sapiens, GenCC gene-disease validity submissions

Identifier: MONDO:0008221

Genes (1):
- PEPD (peptidase D): definitive (autosomal recessive, ClinGen) PMID:2365824 PMID:12384772; strong (autosomal recessive, Labcorp Genetics (formerly Invitae)) PMID:445856 PMID:8198124; supportive (autosomal recessive, Orphanet) PMID:18340504; definitive (autosomal recessive, G2P) PMID:1972707 PMID:2365824; 1 more
